protein-lysine-acetyltransferase activity
Macaca mulatta, Gene Ontology annotations

Catalysis of the reaction: L-lysyl-[protein] + acetyl-CoA = N6-acetyl-L-lysyl-[protein] + CoA + H+.

Identifier: GO:0061733
Synonyms: peptide-lysine-acetyltransferase activity; peptide-lysine-N-acetylase activity; peptide-lysine-N-acetyltransferase activity; protein acetylase activity; protein acetyltransferase activity; protein-lysine-N-acetylase activity
Parent terms: is a protein N-acetyltransferase activity
Child terms with annotated genes: histone acetyltransferase activity (31); tubulin N-acetyltransferase activity (1)
Aspect: molecular function
Evidence codes: IBA biological aspect of ancestor; IEA electronic annotation

Genes annotated directly (2):
- ESCO1 (establishment of sister chromatid cohesion N-acetyltransferase 1): enables, IBA; IEA
- ESCO2 (establishment of sister chromatid cohesion N-acetyltransferase 2): enables, IBA

Genes annotated directly: enables, IEA (21):
- KAT6A (lysine acetyltransferase 6A)
- KAT2A (lysine acetyltransferase 2A)
- KAT7 (lysine acetyltransferase 7)
- MCM3AP (minichromosome maintenance complex component 3 associated protein)
- CLOCK (clock circadian regulator)
- EP300 (E1A binding protein p300)
- KAT2B (lysine acetyltransferase 2B)
- NCOA1 (nuclear receptor coactivator 1)
- NCOA3 (nuclear receptor coactivator 3)
- CREBBP (CREB binding protein)
- NAT8 (N-acetyltransferase 8 (putative))
- HAT1 (histone acetyltransferase 1)
- LOC106995435 (testis-specific chromodomain protein Y 2-like)
- CDY (chromodomain protein, Y-linked)
- KAT6B (lysine acetyltransferase 6B)
- GTF2B (general transcription factor IIB)
- NAA50 (N-alpha-acetyltransferase 50, NatE catalytic subunit)
- KAT8 (lysine acetyltransferase 8)
- NAA60 (N-alpha-acetyltransferase 60, NatF catalytic subunit)
- NAA10 (N-alpha-acetyltransferase 10, NatA catalytic subunit)
- KAT5 (lysine acetyltransferase 5)

Further genes annotated to more specific terms (17):
- ATF2 (activating transcription factor 2)
- BRD1 (bromodomain containing 1)
- ING4 (inhibitor of growth family member 4)
- TAF10 (TATA-box binding protein associated factor 10)
- GTF3C4 (general transcription factor IIIC subunit 4)
- G7N316
- PHF10 (PHD finger protein 10)
- BRPF3 (bromodomain and PHD finger containing 3)
- TAF1L (TATA-box binding protein associated factor 1 like)
- ATAT1 (alpha tubulin acetyltransferase 1)
- MEAF6 (MYST/Esa1 associated factor 6)
- NAA40 (N-alpha-acetyltransferase 40, NatD catalytic subunit)
- JADE1 (jade family PHD finger 1)
- ING3 (inhibitor of growth family member 3)
- BRPF1 (bromodomain and PHD finger containing 1)
- TAF1 (TATA-box binding protein associated factor 1)
- USP22 (ubiquitin specific peptidase 22)
